Organism: Mus musculus
Source: miEAA, GO Annotations indirect mature

microRNAs (5):
- mmu-miR-664-3p
- mmu-miR-3473c
- mmu-miR-503-5p
- mmu-miR-345-3p
- mmu-miR-669d-5p

microRNA set: negative regulation of macrophage chemotaxis (GO:0010760)
